Gene set: MP_ABNORMAL_OSTEOBLAST_APOPTOSIS
Species: Mus musculus
Database: MSigDB 2026.2.Mm, Mammalian Phenotype Ontology
Description: change in the timing or the number of osteoblasts undergoing programmed cell death; osteoblasts are skeletogenic cells that secrete osteoid, are capable of producing mineralized (hydroxyapatite) matrix, are located adjacent to or within osteoid tissue, and arise from the transformation of a preosteoblast cell
Exact source: MP:0030440

Members (7):
Col1a1, Csf1, Eif2ak3, Pth, Pthlh, Sost, Suco
